Organism: Rattus norvegicus
Source: MSigDB C2, Enrichment Map gene sets
Note: members projected from human orthologs

Genes (12):
C1s C1r C9 C1qb C2 C1qc C1qa C8a C5 C6 C4a C3

Pathway: BIOCARTA_CLASSIC_PATHWAY
